Organism: Rattus norvegicus
Source: Alliance of Genome Resources disease annotations
Evidence codes: IEA electronic annotation

Associated genes (1):
- Clcn2 (chloride voltage-gated channel 2): implicated via orthology, IEA based on CLCN2 (Hsa); IEA based on Clcn2 (Mmu)

Disease: familial hyperaldosteronism II
A familial hyperaldosteronism characterized by hypertension due to increased aldosterone, often with hypokalemia that has material basis in heterozygous mutation in the CLCN2 gene on chromosome 3q27.
Identifier: DOID:0061249
Synonyms: Familial Hyperaldosteronism, Type II; FH II; HALD2
Parent terms: is a autosomal dominant disease; is a familial hyperaldosteronism
